biotin carboxylase activity
Arabidopsis thaliana, Gene Ontology annotations

Catalysis of the reaction: ATP + biotin-carboxyl-carrier protein + CO2 = ADP + phosphate + carboxybiotin-carboxyl-carrier protein.

Identifier: GO:0004075
Parent terms: is a ligase activity, forming carbon-nitrogen bonds
Aspect: molecular function
Evidence codes: IDA direct assay; IEA electronic annotation

Genes annotated directly (3):
- ACC1 (acetyl-CoA carboxylase 1): enables, IEA
- ACC2 (acetyl-CoA carboxylase 2): enables, IEA
- CAC2 (acetyl Co-enzyme a carboxylase biotin carboxylase subunit): enables, IDA PMID:9414551; IEA
